histone H2AS139pho reader activity
Schizosaccharomyces pombe, Gene Ontology annotations

A histone reader that recognizes a histone H2A phosphorylated at serine 139.

Identifier: GO:0140173
Parent terms: is a histone H2A reader activity
Aspect: molecular function
Evidence codes: IPI physical interaction

Genes annotated directly (1):
- crb2 (DNA repair protein): enables, IPI with hta2 (has input PR:000027557; part of mitotic G2 DNA damage checkpoint signaling) PMID:20679485
